Warburg micro syndrome
Mus musculus, Alliance of Genome Resources disease annotations

A syndrome characterized by severe intellectual disability, microcephaly, congenital cataract, microcornea, microphthalmia, agenesis or hypoplasia of the corpus callosum and hypogenitalism.

Identifier: DOID:0060237
Synonyms: micro syndrome; polyneuropathy, ocular abnormalities and neuronal vacuolation; WARBM; Warburg Sjo Fledelius syndrome
Parent terms: is a autosomal recessive disease; is a intellectual disability; is a microcephaly; is a hypogonadism; is a syndrome; is a optic atrophy; is a cataract; is a Multiple Abnormalities
Child terms with annotated genes: Warburg micro syndrome 1 (1); Warburg micro syndrome 2 (1); Warburg micro syndrome 3 (1); Warburg micro syndrome 4 (1)
Evidence codes: IEA electronic annotation

Associated genes (2):
- Rab3gap1 (RAB3 GTPase activating protein subunit 1): implicated via orthology, IEA based on Rab3GAP1 (Dme)
- Rab3gap2 (RAB3 GTPase activating protein subunit 2): implicated via orthology, IEA based on Rab3-GAP (Dme)

Further genes annotated to more specific terms (2):
Rab18 Tbc1d20
